# TMEM229B

Organism: Homo sapiens
Source: miEAA, miRTarBase mature

microRNAs (10):
hsa-miR-1197, hsa-miR-1206, hsa-miR-4257, hsa-miR-433-3p, hsa-miR-4436a, hsa-miR-5000-3p, hsa-miR-5008-5p, hsa-miR-6840-3p, hsa-miR-7154-5p, hsa-miR-8060
